GO term: adenosine 5'-monophosphoramidase activity
Species: Danio rerio
Database: Gene Ontology annotations
Description: Catalysis of the reaction: adenosine 5'-monophosphoramidate + H2O = AMP + NH4+. Other substrates include AMP-morpholidate, AMP-N-alanine methyl ester and AMP-alpha-acetyl lysine methyl ester.
Identifier: GO:0043530
Synonyms: adenosine 5' monophosphoramidase activity; adenosine 5'-monophosphoramidate hydrolase activity
Parent terms: is a hydrolase activity, acting on carbon-nitrogen (but not peptide) bonds, in linear amides
Aspect: molecular function
Evidence codes: IEA electronic annotation; ISS sequence or structural similarity

Genes annotated directly (1):
- si:dkey-25e12.3 (si:dkey-25e12.3): enables, ISS; IEA
